galactose epimerase deficiency
Xenopus tropicalis, Alliance of Genome Resources disease annotations

A galactosemia that has material basis in homozygous or compound heterozygous mutation in the GALE gene on chromosome 1p36.11.

Identifier: DOID:0111458
Synonyms: epimerase deficiency galactosemia; epimerase deficiency galactosemias; GALAC3; galactose epimerase deficiencies; Galactosemia 3; Galactosemia III
Parent terms: is a autosomal recessive disease; is a galactosemia
Evidence codes: IEA electronic annotation

Associated genes (1):
- gale (UDP-galactose-4-epimerase): implicated via orthology, IEA based on GALE (Hsa)
